polysaccharide binding
Macaca mulatta, Gene Ontology annotations

Binding to a polysaccharide, a polymer of many (typically more than 10) monosaccharide residues linked glycosidically.

Identifier: GO:0030247
Parent terms: is a carbohydrate binding
Child terms with annotated genes: (1->3)-beta-D-glucan binding (2); heteropolysaccharide binding (1); mannan binding (1); glycogen binding (9); starch binding (4)
Aspect: molecular function
Evidence codes: IBA biological aspect of ancestor; IEA electronic annotation

Genes annotated directly (1):
- CLEC18A (C-type lectin domain family 18, member A): enables, IBA

Genes annotated directly: enables, IEA (8):
ENDOU, MAMU-DRA, ENPP1, ENPP2, CLEC4G, PRG4, EPM2A, AGL

Further genes annotated to more specific terms (14):
- CLEC7A (C-type lectin domain containing 7A)
- FAM47E (family with sequence similarity 47 member E)
- GPCPD1 (glycerophosphocholine phosphodiesterase 1)
- PPP1R3A (protein phosphatase 1 regulatory subunit 3A)
- PPP1R3B (protein phosphatase 1 regulatory subunit 3B)
- PPP1R3C (protein phosphatase 1 regulatory subunit 3C)
- PPP1R3D (protein phosphatase 1 regulatory subunit 3D)
- PPP1R3E (protein phosphatase 1 regulatory subunit 3E)
- PPP1R3F (protein phosphatase 1 regulatory subunit 3F)
- PPP1R3G (protein phosphatase 1 regulatory subunit 3G)
- PTX3 (pentraxin 3)
- REG4 (regenerating family member 4)
- SFTPD (surfactant protein D)
- STBD1 (starch binding domain 1)
